miR-495-3p (seed AACAAAC)
Homo sapiens, TargetScanHuman 8.0

Members: hsa-miR-495-3p AAACAAACAUGGUGCACUUCUU; hsa-miR-5688 UAACAAACACCUGUAAAACAGC

Method: default predictions from seed matches in 3' UTRs; a lower score predicts stronger repression

Cumulative weighted context++ score -0.4 or lower (4):
ELOVL7, NABP1, PSMC6, TNFRSF1B

Score from -0.4 to -0.2 (48):
- ACTC1 (actin alpha cardiac muscle 1)
- ANKRD7 (ankyrin repeat domain 7)
- ARK2N (arkadia (RNF111) N-terminal like PKA signaling regulator 2N)
- ASB5 (ankyrin repeat and SOCS box containing 5)
- BRWD3 (bromodomain and WD repeat domain containing 3)
- BUB1 (BUB1 mitotic checkpoint serine/threonine kinase)
- CAST (calpastatin)
- CELF2 (CUGBP Elav-like family member 2)
- CMTM8 (CKLF like MARVEL transmembrane domain containing 8)
- COX7A2L (cytochrome c oxidase subunit 7A2 like)
- DDIT4 (DNA damage inducible transcript 4)
- EPOP (elongin BC and polycomb repressive complex 2 associated protein)
- FAM187A (family with sequence similarity 187 member A)
- FEM1C (fem-1 homolog C)
- GPR22 (G protein-coupled receptor 22)
- HSDL2 (hydroxysteroid dehydrogenase like 2)
- HSPA13 (heat shock protein family A (Hsp70) member 13)
- HSPA5 (heat shock protein family A (Hsp70) member 5)
- INSIG1 (insulin induced gene 1)
- ITM2B (integral membrane protein 2B)
- LHX2 (LIM homeobox 2)
- LINC02872 (long independently transcribed non-coding RNA 2872)
- MORF4L1 (mortality factor 4 like 1)
- MTCL3 (MTCL family member 3)
- MYCBP (MYC binding protein)
- PAFAH1B2 (platelet activating factor acetylhydrolase 1b catalytic subunit 2)
- PAQR9 (progestin and adipoQ receptor family member 9)
- PCLAF (PCNA clamp associated factor)
- PLEKHH3 (pleckstrin homology, MyTH4 and FERM domain containing H3)
- PPP1CB (protein phosphatase 1 catalytic subunit beta)
- PSME3 (proteasome activator subunit 3)
- PTK7 (protein tyrosine kinase 7 (inactive))
- RAN (RAN, member RAS oncogene family)
- RELCH (RAB11 binding and LisH domain, coiled-coil and HEAT repeat containing)
- RP11-187E13.2
- S1PR3 (sphingosine-1-phosphate receptor 3)
- SMAD9 (SMAD family member 9)
- SMIM14 (small integral membrane protein 14)
- SMNDC1 (survival motor neuron domain containing 1)
- SNRPB2 (small nuclear ribonucleoprotein polypeptide B2)
- SNRPF (small nuclear ribonucleoprotein polypeptide F)
- TESC (tescalcin)
- THBS2 (thrombospondin 2)
- TM4SF1 (transmembrane 4 L six family member 1)
- TMT1A (thiol methyltransferase 1A)
- TSC22D3 (TSC22 domain family member 3)
- UAP1 (UDP-N-acetylglucosamine pyrophosphorylase 1)
- UBE2Z (ubiquitin conjugating enzyme E2 Z)

Score weaker than -0.2, or not scored (817):
MLYCD, CISD3, PPP6C, EHF, RAPGEF6, RBFOX2, LRRC57, RBM20, ACO1, CLOCK, TNFAIP8, CDC73, SPICE1, PPARGC1B, BEND4, MARCKS, SLC25A26, SHISA6, CFAP298, SLU7, GDF11, GAN, ITPRIP, ADGRB3, THAP11,
DYRK3, MCMBP, FAM241A, NMT2, ITGB5, GABRQ, RIMS4, TMEM50B, MAPK10, CCDC30, LONRF3, SLC7A14, POU2F1, ZBTB20, RSKR, CRLS1, FGF10, RBM28, WDR13, TNIK, SMIM7, SLC44A1, GABBR2, CCDC144A, CYB5B,
AP4E1, IPCEF1, HGF, PLCL1, JADE2, P3H1, NCOA1, KIAA1549L, SHTN1, VCL, VIRMA, CDK6, HNRNPF, DUSP1, SNAP25, FADS1, XKR4, MED14, PSMD2, GTF2B, BAZ2B, BMP7, SAMD4A, SHANK2, AJAP1,
CISD2, ELAPOR1, MINDY2, ZNF638, POU3F1, NFIB, SP2, TENT4B, TM9SF3, DDX3X, RCAN3, FTO, FLJ20373, NSG2, ST18, SSX2IP, FOXG1, ZNF366, SLC35B4, SCN8A, ZSWIM6, ATP2B2, HOXB2, SIK2, ZBTB18,
CHD7, COMMD3-BMI1, LLGL1, PHOX2B, SCD, RBM12, RAB11B, HSPA4, KLHL5, LARGE1, CAPN6, CTNND2, ASB7, IMPACT, MYT1, EIF5A, NAB2, TBC1D30, UBE4A, LPCAT3, ATP6V1C1, NSUN5, BRD4, MINAR1, MFF,
SLC35A3, KCNQ4, ZNF697, TMEM273, KDM5B, NYAP2, RGS17, FKBP5, MMP14, CDCA7, TMEM127, CAMK2G, TUBB, FAM217B, ARMCX3, CREBBP, TPD52, RAD51L3-RFFL, FBXO28, KLF13, SHH, SOX13, GTPBP1, SLC25A32, C2CD4C,
KMT2D, NFYB, CNR1, TWF1, PPP1R9A, IMMT, ZMYM3, YME1L1, TM9SF2, PRICKLE1, MPRIP, RCOR1, DHX40, HMGCR, SENP5, DPP10, CBX4, ARHGEF12, EFCAB14, DPP8, NUCKS1, CNTN2, AMOTL2, EEA1, IRF2BPL,
NEXMIF, USP32, SUPT16H, RNF8, PAG1, FGFRL1, ZNF292, KCNJ6, TNRC18, UBE2Q1, UNC13C, SP1, ERBB4, CCDC88A, BTG1, AASS, AAK1, PEG3, ATRN, SOX1, ARHGAP20, GPR180, SMURF1, STOX2, GPD1,
MSI1, TRAF7, RPGRIP1L, TGFB2, TSC22D2, SMURF2, TSKU, YPEL2, NMNAT3, TPH1, DIDO1, GRSF1, FBXO46, CTC-432M15.3, E2F2, S1PR1, IL13RA1, QSER1, FAM199X, ANXA11, OSBPL8, NETO1, CD164, POLDIP3, TRIM13,
GRK3, HOXC9, KPNA2, SEC16B, BCAP29, PRUNE1, RAP1GAP2, ETV3, RBM8A, DNMT3A, ZNF280C, YTHDF3, SLC16A10, INTS9, TXNRD1, KLHL11, EMP2, BCL2L1, CEP57, NRXN3, MTMR12, FXR1, HIF1A, FUBP1, CDK1,
DBI, PLRG1, MBTD1, FGF7, NCOA3, SPARC, STRBP, PRICKLE2, NHLH2, KLHL15, MTF2, PIAS2, HOXC8, LHFPL2, SENP6, BHLHE41, RP11-192H23.4, ZFYVE9, KREMEN1, CREBZF, UHMK1, ANKRD13C, PYGO1, NEBL, NETO2,
GTPBP10, PAK2, TENM1, USP30, ACVR1B, TRERF1, PTPRF, ELAVL1, PRKAA2, PRKAR1A, SIX1, RPS6KA3, JDP2, ZFHX4, ACTR1A, DGAT2L6, PSMA5, TCF4, TTC4, SYT6, PRR7, PHF8, FAM216A, NUP37, ATP8A1,
NR6A1, C6orf62, SKI, LRTM2, FOSL2, PLEKHG2, ZC3H15, PAK3, HYCC2, STIMATE, PCDH1, DACT1, MANEA, APPBP2, BRINP1, LRRTM3, TEX261, UBN1, SNX9, ZCCHC8, EPC2, OTUD7B, UBE2W, BRMS1L, ROBO1,
NKAPD1, KDM2B, SCAMP4, RAD18, ESCO1, GJA9, B3GAT1, MAP3K2, PRELID3B, SWT1, BCLAF1, CDH2, PHF7, XYLT1, ACTR10, SNN, SEL1L, MINK1, NPFFR1, EMSY, AP3M1, SALL4, SENP2, SKIDA1, CYTH1,
FRMD4B, GAD2, GMFB, ZNF516, RP11-766F14.2, ENAH, MLLT1, ETS1, ZNRF2, FAAP24, BTBD9, RBM27, WASHC4, RBX1, SNX29, ZBTB10, QSOX1, ELAVL3, CDYL2, MAML3, PHF19, DYRK2, IGF1, YTHDC1, CDH1,
SLC26A4, RALBP1, REPS1, NKAP, MAMDC4, JOSD1, IVD, THOC1, NWD2, NUFIP2, RNF150, LLPH, THSD7A, TTC21B, RP11-315D16.2, KCMF1, RIMKLB, SLF1, ILF3, RPRD1A, RYBP, PGR, COPS7B, MAFK, LDLRAD4,
DYRK1A, SETD9, LHX6, U2SURP, KLHL38, GZF1, AGFG1, PTCHD1, HNRNPH1, GABRA1, EIF4E3, ZNF281, IP6K3, TANC2, HSPA4L, PORCN, FGD6, CYB5R4, PTAR1, GATA6, ANKRD33B, ZNF703, INTU, P4HA2, DEDD,
ERO1A, CEP43, PCDH10, DCLRE1B, UBN2, FBXO42, ATP7A, KLF10, AP1G1, TCERG1, ZNF827, ZMAT3, ANKS1A, SRSF1, TMEM132C, RGPD6, NRXN2, PCDH8, AC007390.5, LHX9, NRK, CHSY3, LCLAT1, RICTOR, NAP1L1,
ZRANB2, SATB1, RNF138, TRAPPC10, THSD4, MARCHF7, GPR63, MYO10, PPP2CA, DRP2, PRKX, SLITRK4, TIMP2, TMEM65, SRSF10, RUNX3, AMOT, SNRPB, CLYBL, GCC2, SART3, COQ7, UBA6, IREB2, SHISA9,
KCTD16, BZW1, THRB, UBE2N, PDCD10, MIPOL1, SLF2, ZCCHC14, KLF7, MAPK6, PDE3A, MIA3, LRIF1, ZNF507, F11R, CLMN, ARHGEF17, ATP8A2, ZBTB37, ONECUT1, KLHDC10, RHOQ, DORIP1, PGK1, CADM1,
PAPLN, SDC2, NACC2, NTNG1, ONECUT2, PSMD5, RCN2, XIAP, RPL36A-HNRNPH2, CBX2, RAP1A, NDC1, ZNF148, PTPRA, CXXC1, GLCCI1, CFAP44, RHBDL3, FRMPD4, CBX5, NFAT5, GABPB2, BARX2, RORB, VGLL4,
HIPK1, CELF1, SDK1, STX7, SGCE, ELK4, FZD8, CSNK1A1, MGAT2, SLIT1, A1CF, HMGCS1, ZFAND3, LUC7L3, IGF2BP1, E2F3, CEP128, ZNF503, RAVER2, SHMT2, FOXK2, IL5RA, CBFA2T2, PNRC1, ZNF831,
BDNF, NOTCH1, SPAST, TMEM183A, CABCOCO1, RASD2, ROCK1, ABCE1, ZFX, ZBTB47, ZNF609, STAG2, ANP32B, CLSTN2, MGAT5, RFFL, GFI1, AGO4, CHD6, PHF1, PTP4A1, GAS1, TENM2, CDC42EP4, GSE1,
ANAPC1, ISCA2, NPTXR, IRS1, WDTC1, CLDN18, RAPGEF1, DSTN, EPHB2, ARFGEF2, PLCXD3, TMEM11, TMED2, EMC7, TMEM43, MAOA, GRAMD4, SMTNL2, GALNT4, ACTR3, PDE7A, MID2, SAV1, NKRF, ZNF532,
MAPRE2, HTR2C, CPNE4, CLASP1, MACROD2, CDC6, SH2D2A, TMED9, UBAP1, PPP2R2C, MOB3B, CAND1, ACSL6, REV1, GLIS3, BTF3L4, SLAIN2, RALGPS1, AEBP2, SEPTIN7, ST8SIA2, DAB1, RRAGD, CDCA2, PITPNM3,
DCPH1, CALML4, OTUD4, ARC, NKX6-1, ZNF319, MYLK, PDCL, PLXNA4, ARIH1, TTPAL, RGPD4, ROCK2, CCNT2, MCF2L, GBX2, DSEL, MFHAS1, KCNN3, IRF2BP2, TNC, VAT1L, DICER1, TAF1, STRN,
CNOT2, USP38, HSP90AA1, PRRC2A, DNAJC30, DCTN3, SESN3, ZFP64, PHF21A, FRA10AC1, PRKCA, MVB12B, PTPRG, HNRNPU, KLF5, MBLAC2, FSBP, USP46, SOX5, JADE1, CRTAP, SZRD1, APC, CMC1, CYLD,
POC1B-GALNT4, DIS3, MMGT1, ASPNAT, METAP2, ASXL3, MBNL2, SEPTIN11, GAB1, SAMD4B, RASAL2, CELSR3, PEX13, CBL, KIRREL1, C2orf15, NSUN3, CDC34, PDLIM5, KAT2B, ADAT2, WIPI2, ABCA2, MYO9A, CDC37L1,
RAB10, CNKSR3, CEP63, LDLRAD3, SMOC1, ARHGAP44, VEZF1, TNFRSF21, PDE8B, ACVR2B, DLGAP2, SORCS1, ABTB3, ZBTB21, R3HDM2, DAG1, POU3F2, NIPAL3, HNRNPH2, MIDN, NAALADL2, POLR1C, GPR158, ABHD2, FAM43A,
ZFAND4, WNK1, PCGF5, JAG2, RAB2A, TBX15, SP3, ZBTB14, ARID5B, SRSF5, GPR37L1, MIEF1, TIMP4, NKX2-1, BMI1, SNX22, XPR1, PER2, CEP85, CTBP2, SEC23IP, MSX1, DDX3Y, LHX4, HP1BP3,
CKAP4, SMYD4, HMGB1, SYT11, MANSC1, PLAGL2, DDHD2, C1orf21, ETFBKMT, CCDC149, ZNF280B, YTHDC2, SLC14A1, FBXO11, SLC37A1, ZNF518B, G3BP1, LRRK1, NUP155, CACNA2D1, PLXNA2, SEC31B, KDM4A, ZNF236, HNRNPUL2,
DMD, NPAS3, CPSF6, C1QTNF3, FNBP1, NEGR1, SSR1, RBPMS2, SLC35F1, ZNF207, RASA1, GMPS, KANSL1, DPF1, DNAJC14, RNF114, CLCN6, CPNE2, SKAP2, CYP26B1, BLTP3B, VPS13D, GPR3, RHEB, GALNT1,
ZFAND5, CNBP, HCFC2, SLC8A1, CCDC92, CEP85L, PI15, DGKH, ANKRD40, HOXC11, PTEN, RFX4, EZR, SH3PXD2A, PTPRJ, CCAR1, GRIN2B
